Organism: Mus musculus
Source: Alliance of Genome Resources disease annotations
Evidence codes: IEA electronic annotation; TAS traceable author statement

Associated genes (16):
- Xrcc5 (X-ray repair complementing 5): marker via orthology, IEA based on XRCC5 (Hsa)
- Shh (sonic hedgehog signaling molecule): implicated via orthology, IEA based on SHH (Hsa)
- Smo (smoothened, frizzled class receptor): implicated via orthology, IEA based on SMO (Hsa) | marker via orthology, IEA based on SMO (Hsa)
- Oca2 (oculocutaneous albinism II): implicated via orthology, IEA based on OCA2 (Hsa)
- Trp53 (transformation related protein 53): marker via orthology, IEA based on TP53 (Hsa)
- Ptch2 (patched 2): implicated via orthology, IEA based on PTCH2 (Hsa)
- Rpe65 (retinal pigment epithelium 65): marker via orthology, IEA based on RPE65 (Hsa)
- Xrcc6 (X-ray repair cross complementing 6): marker via orthology, IEA based on XRCC6 (Hsa)
- Ctla4 (cytotoxic T-lymphocyte-associated protein 4): implicated via orthology, IEA based on CTLA4 (Hsa)
- Rasa1 (RAS p21 protein activator 1): implicated via orthology, IEA based on RASA1 (Hsa)
- Bap1 (Brca1 associated protein 1): implicated via orthology, IEA based on BAP1 (Hsa)
- Ctcf (CCCTC-binding factor): implicated via orthology, IEA based on CTCF (Hsa)
- Crnkl1 (crooked neck pre-mRNA splicing factor 1): implicated via orthology, IEA based on CRNKL1 (Hsa)
- Vdr (vitamin D (1,25-dihydroxyvitamin D3) receptor): marker via orthology, IEA based on VDR (Hsa)
- Ogg1 (8-oxoguanine DNA-glycosylase 1): marker via orthology, IEA based on OGG1 (Hsa)
- Ptch1 (patched 1): implicated, TAS (Ptch1<tm1Hahn>) PMID:20233865; TAS (Ptch1<tm1Bjw>) PMID:23404854; TAS (Ptch1<tm1Mps>) PMID:10545995 | implicated via orthology, IEA based on PTCH1 (Hsa) | marker via orthology, IEA based on PTCH1 (Hsa)

Further genes annotated to more specific terms (2):
Gli1, Sufu

Disease: basal cell carcinoma
A skin carcinoma affecting basal cells.
Identifier: DOID:2513
Synonyms: Basal Cell Cancer; basal cell cancers; basal cell carcinoma of skin; basal cell carcinomas; basal cell epithelioma; Basal Cell Epitheliomas
Parent terms: is a skin carcinoma; is a Basal Cell Neoplasms
Child terms with annotated genes: basaloid squamous cell carcinoma (1); Multiple Basal Cell Carcinoma (5)
